Disease: mirror movements 3
Species: Rattus norvegicus
Database: Rat Genome Database disease ontology annotations
Description: A congenital mirror movement disorder that has material basis in homozygous mutation in the DNAL4 gene on chromosome 22q13.
Identifier: DOID:0070639
Synonyms: MRMV3
Parent terms: is a autosomal recessive disease; is a congenital mirror movement disorder; is a Dyskinesias
Evidence codes: ISO sequence orthology

Genes annotated directly (1):
- Dnal4 (dynein, axonemal, light chain 4): ISO from ClinVar; ISO from OMIM
